Organism: Gallus gallus
Source: Gene Ontology annotations
Aspect: cellular component
Evidence codes: IBA biological aspect of ancestor; IEA electronic annotation

Genes annotated directly (3):
- WDR60 (WD repeat domain 60): colocalizes with, IBA; IEA
- SPACA9 (sperm acrosome associated 9): is active in, IBA; IEA
- TCTEX1D2 (Tctex1 domain containing 2): colocalizes with, IEA

Genes annotated directly: located in, IEA (14):
TRAF3IP1, ARMC4, PRKAR2B, ICK, USH1G, TTBK2, IFT52, DISC1, IFT57, CIBAR1, A0A8V1ABB1, MOK, NEK8, DZIP1

Genes annotated directly: is active in, IBA (4):
CFAP144, IFT88, NPHP1, DNALI1

Genes annotated directly: is active in, IBA | located in, IEA (6):
- C8orf37 (C8orf37 homolog)
- CEP126 (centrosomal protein 126)
- CFAP36 (cilia and flagella associated protein 36)
- IFT20 (intraflagellar transport 20)
- NPHP3 (nephrocystin 3)
- NPHP4 (nephrocystin 4)

Genes annotated directly: is active in, IEA (5):
C11orf97, KATNIP, KCNF1, KCNQ1, RSG1

GO term: ciliary base
Area of the cilium (also called flagellum) where the basal body and the axoneme are anchored to the plasma membrane. The ciliary base encompasses the distal part of the basal body, transition fibers and transition zone and is structurally and functionally very distinct from the rest of the cilium. In this area proteins are sorted and filtered before entering the cilium, and many ciliary proteins localize specifically to this area.
Identifier: GO:0097546
Synonyms: cilial base; cilium base; flagellar base; flagellum base
Parent terms: is a cellular anatomical structure; part of cilium
